Hypokinesia
Rattus norvegicus, Rat Genome Database disease ontology annotations

Slow or diminished movement of body musculature. It may be associated with BASAL GANGLIA DISEASES; MENTAL DISORDERS; prolonged inactivity due to illness; and other conditions.

Identifier: DOID:9000831
Synonyms: Antiorthostatic Hypokinesia; Bradykinesia; Bradykinesias; Hypodynamia
Parent terms: is a Dyskinesias
Evidence codes: ISO sequence orthology

Genes annotated directly (28):
- Slc39a14 (solute carrier family 39 member 14): ISO from CTD PMID:36152728
- Hivep2 (HIVEP zinc finger 2): ISO from ClinVar PMID:12527760
- Rlim (ring finger protein, LIM domain interacting): ISO from ClinVar PMID:25741868
- Rel (REL proto-oncogene, NF-kB subunit): ISO from CTD PMID:31481676
- Pla2g6 (phospholipase A2 group VI): ISO from ClinVar PMID:18414213
- Als2 (alsin Rho guanine nucleotide exchange factor ALS2): ISO from ClinVar PMID:32581362
- Depdc5 (DEP domain containing 5, GATOR1 subcomplex subunit): ISO from ClinVar PMID:25741868
- Cacna1g (calcium voltage-gated channel subunit alpha1 G): ISO from ClinVar PMID:25741868
- Oprl1 (opioid related nociceptin receptor 1): ISO from CTD PMID:20950413
- Psen1 (presenilin 1): ISO from ClinVar PMID:24121961
- mt-Nd4 (NADH dehydrogenase 4, mitochondrial): ISO from ClinVar PMID:14581685
- Fitm2 (fat storage-inducing transmembrane protein 2): ISO from ClinVar
- Kcnd3 (potassium voltage-gated channel subfamily D member 3): ISO from ClinVar PMID:25741868
- Cdk5rap2 (CDK5 regulatory subunit associated protein 2): ISO from ClinVar PMID:25741868
- Papss1 (3'-phosphoadenosine 5'-phosphosulfate synthase 1): ISO from ClinVar
- Unc80 (unc-80 subunit of NALCN channel complex): ISO from ClinVar
- Kmt2b (lysine methyltransferase 2B): ISO from ClinVar PMID:25741868
- Afg3l2 (AFG3 like matrix AAA peptidase subunit 2): ISO from ClinVar PMID:20725928
- Synj1 (synaptojanin 1): ISO from ClinVar PMID:23804563
- Atp13a2 (ATPase cation transporting 13A2): ISO from ClinVar PMID:16964263
- Rtn4ip1 (reticulon 4 interacting protein 1): ISO from ClinVar PMID:28492532
- Gch1 (GTP cyclohydrolase 1): ISO from CTD PMID:17368676
- Cep290 (centrosomal protein 290): ISO from ClinVar PMID:25741868
- Tyrobp (transmembrane immune signaling adaptor Tyrobp): ISO from ClinVar PMID:17576681
- Vps35 (VPS35 retromer complex component): ISO from ClinVar PMID:21763482
- Apod (apolipoprotein D): ISO from CTD PMID:21688324
- Hpd (4-hydroxyphenylpyruvate dioxygenase): ISO from ClinVar PMID:32581362
- Atp7b (ATPase copper transporting beta): ISO from ClinVar PMID:25741868
